minaprine
Homo sapiens, DSigDB

Evidence: PubChem bioassay activity

Targets (1):
- CYP1A2 (cytochrome P450 family 1 subfamily A member 2)
